Set: PMC2408969__F8
Species: Homo sapiens
Database: Harmonizome dataset PFOCR Pathway Figure Associations 2023
Description: Deciphering the Ubiquitin-Mediated Pathway in Apicomplexan Parasites: A Potential Strategy to Interfere with Parasite Virulence (Pathway Figure Optical Character Recognition, )
Study: PMC2408969
Link: https://pfocr.wikipathways.org/figures/PMC2408969__F8.html
Set type: pathway

Genes (7):
- UBC (ubiquitin C)
- SKP1 (S-phase kinase associated protein 1)
- RBX1 (ring-box 1)
- CDC20 (cell division cycle 20)
- APC (APC regulator of Wnt signaling pathway)
- CUL1 (cullin 1)
- MAL (mal, T cell differentiation protein (MAL blood group))
